PMC2871738__F2
Homo sapiens, Harmonizome dataset PFOCR Pathway Figure Associations 2024

Molecular determinants of mitochondrial quality-control networks (Pathway Figure Optical Character Recognition, )

Study: PMC2871738
Link: https://pfocr.wikipathways.org/figures/PMC2871738__F2.html
Set type: pathway
Association: protein-pathway associations extracted from figures in published literature
Measurement: association by literature curation

Genes (7):
AUP1, FIS1, GABARAP, MEN1, MFN2, NBR1, OPA1
